tubocurarine
Homo sapiens, DSigDB

Evidence: text mining of abstracts

Genes named with it (11):
- ACHE (acetylcholinesterase (Yt blood group)): PMID 20230806, 22262957, 21829148, 20338223, 22166222, 20641061
- BCL2 (BCL2 apoptosis regulator): PMID 20387227, 22850597, 22546556, 22617025, 24664781, 24267256
- CASP3 (caspase 3): PMID 24279644, 22546556, 24399025, 24025684, 24664781, 24267256
- CYP2C8 (cytochrome P450 family 2 subfamily C member 8): PMID 20641061, 21920422, 23988488, 23988488, 23988488, 22342832
- ELF3 (E74 like ETS transcription factor 3): PMID 20517657, 22081376, 21130829, 22546556, 22617025
- IL6 (interleukin 6): PMID 20622114, 24602493, 21110076, 22473817, 22473817, 22145808
- INS (insulin): PMID 20939176, 21110076, 21665451, 22840327, 20206685
- ISYNA1 (inositol-3-phosphate synthase 1): PMID 20517657, 22081376, 21095217, 22145808, 24025684
- MMP9 (matrix metallopeptidase 9): PMID 25081696, 22052603, 22052603, 24286329, 23867651
- RNASEH2A (ribonuclease H2 subunit A): PMID 20352482, 24286329, 24286329, 23396374, 23396374, 23396374
- TNF (tumor necrosis factor): PMID 21867779, 24602493, 22145808, 19818826, 19818826, 20352482
